Organism: Homo sapiens
Source: Harmonizome dataset Pathway Commons Protein-Protein Interactions
Set type: interacting protein
Association: protein-protein associations from low-throughput or high-throughput protein-protein interaction data
Measurement: association by data aggregation

Genes (14):
- DLL1 (delta like canonical Notch ligand 1)
- DLL4 (delta like canonical Notch ligand 4)
- FBLN1 (fibulin 1)
- FBN1 (fibrillin 1)
- FBN2 (fibrillin 2)
- JAG1 (jagged canonical Notch ligand 1)
- JAG2 (jagged canonical Notch ligand 2)
- LOX (lysyl oxidase)
- LOXL1 (lysyl oxidase like 1)
- LOXL2 (lysyl oxidase like 2)
- LOXL3 (lysyl oxidase like 3)
- LOXL4 (lysyl oxidase like 4)
- MEGF6 (multiple EGF like domains 6)
- NOTCH1 (notch receptor 1)

Gene set: MFAP5
microfibrillar associated protein 5. This gene encodes a 25-kD microfibril-associated glycoprotein which is a component of microfibrils of the extracellular matrix. The encoded protein promotes attachment of cells to microfibrils via alpha-V-beta-3 integrin. Deficiency of this gene in mice results in neutropenia. Alternate splicing results in multiple transcript variants encoding different isoforms. [provided by RefSeq, Jul 2014] (NCBI Entrez Gene Database, 8076)
Link: http://www.ncbi.nlm.nih.gov/gene/8076
